# succinyl-CoA metabolic process

Organism: Mus musculus
Source: Gene Ontology annotations
Aspect: biological process
Evidence codes: IBA biological aspect of ancestor; IDA direct assay; IEA electronic annotation; ISA sequence alignment; ISO sequence orthology; ISS sequence or structural similarity

The chemical reactions and pathways involving succinyl-CoA, a compound composed of the monovalent acyl group 3-carboxypropanoyl, derived from succinic acid by loss of one OH group, linked to coenzyme A.

Genes annotated directly (7):
- Dlst (dihydrolipoamide S-succinyltransferase): involved in, ISS
- Suclg1 (succinate-CoA ligase, GDP-forming, alpha subunit): involved in, ISO
- Acot4 (acyl-CoA thioesterase 4): involved in, IDA PMID:16940157; IBA; IEA; ISO
- Ogdh (oxoglutarate (alpha-ketoglutarate) dehydrogenase (lipoamide)): involved in, ISS; IEA; ISO
- Suclg2 (succinate-Coenzyme A ligase, GDP-forming, beta subunit): involved in, IEA; IBA; ISO
- Sucla2 (succinate-Coenzyme A ligase, ADP-forming, beta subunit): involved in, IBA; ISO; IEA
- Oxct2a (3-oxoacid CoA transferase 2A): acts upstream of or within, ISA PMID:11090426

Further genes annotated to more specific terms (7):
Dld, Mcee, Mmut, Nudt19, Nudt7, Nudt8, Pcca

Identifier: GO:0006104
Synonyms: succinyl-CoA metabolism
Parent terms: is a acyl-CoA metabolic process
Child terms with annotated genes: succinyl-CoA catabolic process (3); succinyl-CoA biosynthetic process (6)
